Organism: Homo sapiens
Source: ChEA3 tissue library, upper GI
Content: genes co-expressed with the factor in samples of this tissue

Co-expressed genes (300):
RP11-432M8.8 RP11-402P6.12 RP11-402P6.13 KRT81 AC004231.7 TAFA3 ESX1 KRT85 ARL14EPL FN1 APOBEC3B RP11-402P6.15 TMEFF1 PLA2G2F NKX1-2 CXADRP2 THAP12P8 RP11-88I21.1 ARB2BP ENTR1P1 KRT34 PLAU CRYGC LTA RP11-1223D19.5
SPANXD EFHD2 OLR1 COXFA4L3 RP11-95M15.2 MYOF ADRA1B BIRC7 IL38 RP11-34P13.16 IFNL1 KRT18P28 OAS3 KRT83 RP4-730K3.3 FLNB RP11-57B24.1 IFNL3 CTD-2278I10.6 IL1A ISY1-RAB43 HCG4P11 INHA RP11-831F12.3 B4GALT5
CARD11 IL37 MYH9 DDX11L10 WNT8B TMED10P2 HCG4P3 SLC28A1 CYP24A1 RP11-96O20.4 CYP4F33P KRT33B AL590763.16 CXorf49 CXorf49B PSPHP1 RP4-663N10.2 LSR DUSP8P1 ZAR1 ST13P12 HSFX1 EGFR AMTN CATSPER1
TNFAIP2 MT-CO1 PTGES GAPDH AC018641.7 CHRM4 CTB-52I2.4 USP32P3 MSN RP11-274B21.4 DDX11L16 GARIN1B PDIA3 RP11-390G14.1 GTF2IP5 RP11-5P18.10 RP11-458F8.1 TINAGL1 ARHGAP42P2 C2orf78 SCD TAS2R38 AC011290.5 IRF6 SDHDP6
GANAB LGALS3BP PGLYRP2 ELFN2 KRT18P45 OR10A3 EEF1A2 LLNLR-304A6.2 KRT18 MMP14 ANKRD52 AC009133.23 ARF3 BNIP3P11 CXCL11 RP11-761N21.2 AC234582.2 TVP23C-CDRT4 AC254995.1 NFE2L3 GTF2IP4 RP11-571M6.15 HMGA1 LRRN4 LAMB3
HK2P1 AC002985.3 CDC42P3 RP1-186E20.1 CRYBB2 CDH3 RP11-350E12.4 NUTM2F HDGF LDHA ANXA2P1 PKM APH1A CS RBBP4P3 MATN3 AC090945.1 RP3-323B6.1 RP11-540B6.2 LAMA3 ERP29P1 LIMK1 C1QL4 AGRN ZFP57
RP11-885L14.1 AC005077.7 OR8R1P RP11-8H2.1 ADAR PTPRU ANKRD63 TNFSF18 KRT80 TUBB8P1 RP13-395E19.2 VOPP1 CYP2F2P SLC25A5P1 RP11-819M15.2 VDAC1P1 TRIM6-TRIM34 IFIT3 RP11-216L13.21 UGT1A6 MYO1B EEF2 PPIAP9 AHCY RPL9P29
ALG1L6P TLX1 ZC3H7B ITPRID2 PPP1R26 AC000078.5 RP11-565P22.6 TUBA4A CDC25B TWF1P1 CYCSP39 KRT87P HMGA1P8 KRT8P8 SPANXA1 SPANXA2 PRRC2A SEC16A PTPRF GOLGA8K GJA3 VSTM5 ANLN IGFL1P1 CTC-308K20.3
RP11-504G3.4 MYO1E RP11-550F7.1 PXN PKDREJ MT-ND5 TAGLN2 AC096582.9 RP11-577H5.5 KLK14 ARTN KRT8P13 RPS2P5 AC078899.1 LPCAT1 AP2B1 RP11-432M8.9 SLC39A1 PTBP1P HNRNPA1P26 AL109923.1 CTB-60B18.17 SRP9P1 UNC13D RP11-201K10.3
FASN KRT7 GRIN2D CEP55 TGFA COL17A1 RP4-669L17.8 NCAPD2 LIPK RP11-500M8.7 LIM2 RP5-961K14.1 LYPLA2P1 MTX1LP ATP5F1AP1 RP11-529F4.1 MROH6 IRAK1 PRRC2B PLS3 SPANXC LL0XNC01-116E7.4 POPDC3 DEFB126 CLDN4
MTND1P27 MYBL2 GSC2 RP11-108O10.8 HOXC13 KRT8P14 HDLBP RUSF1 KLK6 EEF1G PAX2 TSSK6 YWHAG RP11-339F13.2 SCRN1 ATXN2L HTR6 C5orf46 TRRAP KRT9 PGAM1 TJP2 STAT1 PAX7 UBQLN4P1
RBAK-RBAKDN EIF4H SPOCK1 GAPDHP59 SPATA46 FLII RP4-641G12.4 SNRNP200 RP1-4G17.5 CAPRIN1 RP11-573D15.1 SEPTIN9 AC024937.6 HOXC9 TMEM123 ACLY RANP1 CLDN9 RP11-598P20.3 TRIO RANGAP1 AC112229.1 TPX2 NHSL3 PFN1

Transcription factor: FOXI1 (forkhead box I1)
